Organism: Homo sapiens
Source: Enrichr library Rummagene signatures
Set type: gene sets mined from supplementary tables of open-access papers
Resource: https://rummagene.com/

Labelled down (161):
ACOX3, ACTG2, AGPAT3, AIG1, ALDH2, ALDH7A1, ANKMY1, AP1M2, AP1S3, ARMC9, ARPC2, ATF7IP, B3GNT3, BCL2L2, BMPR2, BSCL2, BTG2, C2CD3, CADM4, CD74, CD82, CDC42EP5, CDH5, CGN, CKMT1A,
CKMT1B, CLDN4, CNNM4, CNOT12, CNPPD1, CORO2A, CPA4, CRACR2B, CREG1, CTDSPL, DCBLD2, DDB2, DENND2D, DEPP1, DIPK1B, DLG5, DTX2, ECHDC2, EFEMP1, EPHB2, ERBB3, F2RL1, FAH, FAT1, FBP1,
FBXO41, FDXR, FRMD8, FRMD8P1, FXYD3, FZD6, GAA, GDF11, GLUL, GNA12, GPC1, HCAR2, HCAR3, HIP1, HOOK2, HS6ST1, IDS, IFFO2, IFT52, IGFBP7, INCENP, IRF6, ITGA6, ITPKC, KCNS3,
KCTD11, KDM5B, KLK5, KRT13, KRT19, KRT86, LRP10, MAD1L1, MARK4, MDK, MID1, MIOS, MOB2, MON1B, MREG, MT1X, MT2A, MTCL2, MUC20, MYD88, MYH10, NADSYN1, NAGA, NEDD9, NSMF,
NT5E, PANX1, PAQR7, PARP10, PCTP, PDPR, PLD2, PRKAR1B, PRSS8, PSD4, PSMB10, PSMB8, PSMB9, RAB25, RAB3D, RALGDS, RBP1, RHPN1, RUNX1, S100A2, S100A9, SCPEP1, SEMA4A, SEPTIN8, SIRPA,
SIX1, SLC20A2, SMARCD3, SNN, SNX21, SORT1, SOWAHC, SOX15, SPINT1, SRGN, SRPX2, STARD10, STEAP4, STK39, SYNGR1, SYT7, TAGLN, TBC1D1, TBC1D2, TDRD7, THEM6, TIGAR, TJP2, TMEM102, TMEM238,
TMEM98, TNNT1, TRPT1, TTC9, UPK2, WDR91, WIPF2, ZC3H12A, ZFP36, ZFP64, ZMYND8

Gene list: PMC7806951-mmc2.xlsx-T-HBE VS HBE Hypo down-geneId
Study: PMC7806951
